# p75 NTR receptor-mediated signalling

Organism: Rattus norvegicus
Source: Reactome, Enrichment Map gene sets
Note: members projected from human orthologs

Genes (83):
Ncstn, Fgd4, Arhgef38, Ngf, Ngef, Arhgef15, Myd88, Mag, Kalrn, Ngfr, Arhgef6, Arhgef9, Irak1, Plekhg5, Ubbl1, Arhgef39, Sos2, Rac1, Net1, Aph1a, Fgd1, Rtn4, Itsn1, Traf6, Abr,
Arhgef7, Bad, Arhgef37, Vav2, Arhgef25, Ripk2, Arhgef26, Obscn, Psen2, Arhgef3, Arhgef2, Adam17, Ubb, Prex1, Arhgef19, Sos1, Tiam1, Bex3, Ubc, Arhgef10, Arhgef11, Fgd2, Lingo1, Vav1, Arhgef12,
Rasgrf2, Rps27a, Ect2, Akap13, Rhoa, Mcf2l, Arhgef5, Vav3, Bcl2l11, Fgd3, Arhgef17, Ywhae, Mcf2, Nfkbia, Arhgef1, Ikbkb, Arhgef10l, Itgb3bp, Tiam2, Casp3, Prkci, Plekhg2, Sqstm1, Trio, Casp2,
Psenen, Mapk8, Gna13, Arhgef16, Arhgef33, Psen1, Omg, Arhgdia

Identifier: 10184945
